Organism: Rattus norvegicus
Source: Gene Ontology annotations
Aspect: molecular function
Evidence codes: IEA electronic annotation; ISO sequence orthology; ISS sequence or structural similarity

Genes annotated directly (2):
- Ca1 (carbonic anhydrase 1): enables, IEA; ISS; ISO
- Ca2 (carbonic anhydrase 2): enables, IEA; ISS; ISO

GO term: cyanamide hydratase activity
Catalysis of the reaction: urea = cyanamide + H2O.
Identifier: GO:0018820
Parent terms: is a hydro-lyase activity
